# membrane fission

Organism: Homo sapiens
Source: Harmonizome dataset GO Biological Process Annotations 2025
Set type: biological process
Association: gene-biological process associations from curated gene annotations
Measurement: association by literature curation

A process that is carried out at the cellular level which results in the separation of a single continuous membrane into two membranes. (Gene Ontology, GO_0090148)

Genes (43):
EXOC2, CHMP2A, CHMP6, CHMP1B, VPS37B, VPS37A, CORO1C, EXOC7, DNM1, VPS36, VPS4A, CHMP4B, DNM2, EXOC8, CHMP2B, STAM, UBAP1, VPS28, SPAST, CHMP4C, DNM1L, CHMP7, CHMP5, VPS37C, EXOC6,
TSG101, MVB12B, VPS37D, SNF8, SH3GLB1, EXOC3, EXOC6B, VPS4B, STAM2, RNF103-CHMP3, EXOC4, VPS25, HGS, MVB12A, CHMP1A, TMCC1, EXOC5, EXOC1

Link: http://amigo.geneontology.org/amigo/term/GO:0090148
